Gene set: homer3
Organism: Homo sapiens
Source: Harmonizome dataset GeneRIF Biological Term Annotations
Set type: biological term
Association: gene-biological term associations from literature-supported statements describing functions of genes
Measurement: association by literature curation
homer scaffolding protein 3. This gene encodes a member of the HOMER family of postsynaptic density scaffolding proteins that share a similar domain structure consisting of an N-terminal Enabled/vasodilator-stimulated phosphoprotein homology 1 domain which mediates protein-protein interactions, and a carboxy-terminal coiled-coil domain and two leucine zipper motifs that are involved in self-oligomerization. The encoded protein binds numerous other proteins including group I metabotropic glutamate receptors, inositol 1,4,5-trisphosphate receptors and amyloid precursor proteins and has been implicated in diverse biological functions such as neuronal signaling, T-cell activation and trafficking of amyloid beta peptides. Alternative splicing results in multiple transcript variants.[provided by RefSeq, Mar 2009] (NCBI Entrez Gene Database, 9454)

Genes (9):
- PAX6 (paired box 6)
- HOMER2 (homer scaffold protein 2)
- IKBKB (inhibitor of nuclear factor kappa B kinase subunit beta)
- APP (amyloid beta precursor protein)
- HOMER3 (homer scaffold protein 3)
- TRIM11 (tripartite motif containing 11)
- DYNLL1 (dynein light chain LC8-type 1)
- NFATC2 (nuclear factor of activated T cells 2)
- FAT1 (FAT atypical cadherin 1)
